microRNA set: positive regulation of dendritic spine morphogenesis (GO:0061003)
Species: Rattus norvegicus
Database: miEAA, GO Annotations mature

microRNAs (1):
- rno-miR-132-3p
